Disease: Retinal Dystrophy, Early Onset Severe
Species: Homo sapiens
Database: DisGeNET, all sources
UMLS: C1858080
Class: Disease or Syndrome

Score 0.3 or more (5):
- ABCA4 (ATP binding cassette subfamily A member 4)
- RPE65 (retinoid isomerohydrolase RPE65)
- LRAT (lecithin retinol acyltransferase)
- SPATA7 (spermatogenesis associated 7)
- LCA5 (lebercilin LCA5)

Score 0.1 to 0.3 (1):
ELOVL4

Score below 0.1, mostly text-mined (8):
- GUCY2D (guanylate cyclase 2D, retinal)
- RDH12 (retinol dehydrogenase 12)
- CLTA (clathrin light chain A)
- CRX (cone-rod homeobox)
- PTPRC (protein tyrosine phosphatase receptor type C)
- IFT140 (intraflagellar transport 140)
- CRB1 (crumbs cell polarity complex component 1)
- ADAMTS18 (ADAM metallopeptidase with thrombospondin type 1 motif 18)
